Gene list: HCC1187
Species: Homo sapiens
Database: Harmonizome dataset COSMIC Cell Line Gene CNV Profiles
Description: disease: primary ductal carcinoma (Cell Line Ontology, CLO_0003632)
Set type: cell line
Association: gene-cell line associations by copy number variation of gene across cell lines
Measurement: copy number variation by microarray

High copy number (413):
RUMY4, PPIAL4G, SNORD103C, PUM1, SNORD103A, GTPBP4, TASOR2, FBH1, ADARB2, UPF2, LOC283070, AKR1C8, MIR4480, CAMK1D, ECHDC3, ANKRD16, AKR1C1, UCN3, RASSF2, ADARB2-AS1, LARP4B, CCDC3, CALML3, CALML5, PCNA-AS1,
LOC643406, PITRM1-AS1, IDI2-AS1, TUBAL3, SRGAP2B, PFKP, PROSER2, DHTKD1, KLF6, PITRM1, NET1, SLC23A2, NUDT5, UCMA, TMEM230, AKR1E2, AKR1C6P, CDS2, GDI2, MANCR, OPTN, GPCPD1, PROSER2-AS1, PHYH, PCNA,
LINC00705, LINC00700, LINC00701, SEC61A2, LINC00658, AKR1C2, CDC123, IDI2, IDI1, AKR1C4, AKR1C3, MCM10, WDR37, LINC00654, PROKR2, LINC00622, SHLD1, CHGB, HSD3B1, BEND7, MIR1915, EBLN1, MCM8, NAPG, PFN1P2,
APCDD1, CRLS1, TPP2, TRMT6, HSD3B2, FERMT1, HSD3BP4, FRMD4A, SKIDA1, PRPF18, SEPHS1, METTL21C, LRRN4, LOC100130992, COMMD3-BMI1, RALBP1, ANKRD12, VAPA, LOC100499489, COMMD3, BMI1, NDUFV2, TWSG1, ZNF697, SPAG6,
POGLUT2, LRTM3, PPP4R1, TEX30, TXNDC2, HAO2, RAB31, PRICKLE4, FRS3, TOMM6, MDFI, MAN1A2, TFEB, NOTCH2, REG4, ADAM30, NCR2, NEBL, PGC, VTCN1, MIR4675, TTF2, GDAP2, TRERF1, MIR942,
MIR4641, PLXDC2, NEBL-AS1, TRIM45, NBPF7P, SPAG17, FOXP4, WDR3, GUCA1A, MED20, BYSL, LINC00869, LOC642361, ZMIZ1-AS1, MRPS10, WARS2, PHGDH, GUCA1B, LINC00623, USP49, C6orf132, HMGCS2, TBX15, MBL1P, PPIF,
SEC22B, EIF5AL1, LOC100288974, LINC00856, PDE4DIP, KANSL1-AS1, CCND3, TMEM254-AS1, KANSL1, TAF8, LINC00595, TMEM254, LOC653513, SFTPD, ZMIZ1, PYCR3, LINC00857, LINC02878, ANXA11, MAFA, PLAC9, GFUS, SACK1H, NOTCH2NLA, MIR4664,
EEF1D, RPS24, MROH6, RHPN1-AS1, ZC3H3, GSDMD, MAPK15, ZNF707, CCDC166, RHPN1, TIGD5, POLR3A, MIR937, TOP1MT, GPIHBP1, PPIAL4A, EPPK1, ZNF696, SCRIB, ZNF623, GLI4, NBPF14, PPIAL4D, NRBP2, ZFP41,
PUF60, ZNF252P, LY6S-AS1, ZNF7, H2BC18, ZNF251, MIR5087, COMMD5, NBPF9, C8orf82, LRRC14, ZNF250, SLC33A2, LRRC24, CDC42P3, FCGR1A, TMED10P1, RECQL4, TXNIP, LY6E-DT, ARHGAP39, GPT, LY6E, MIR661, ZNF517,
ZNF252P-AS1, ZNF34, RPL8, H3C13, PPP1R16A, HJV, ZNF16, FOXH1, LY6H, SLC39A4, SCRT1, PIAS3, CD160, LIX1L, CATSPERQ, KIFC2, GNRHR2, RNF115, ANKRD35, MIR939, POLR3C, PDZK1, PEX11B, NUDT17, PLEC,
ZFTRAF1, VPS28, GPHRB, GJA5, GJA8, RBM8A, TONSL, MIR1234, ADCK5, FBXL6, PARP10, ITGA10, CPSF1, SLC52A2, NBPF8, ANKRD34A, S100A11, S100A10, POLR3GL, GPHRA, RIIAD1, SNX27, NACA4P, LINGO4, CELF3,
LOC100132111, MRPL9, RPTN, C2CD4D, OAZ3, TDRKH, THEM4, NBPF10, NBPF12, THEM5, CHD1L, BCL9, ACP6, FMO5, HYDIN2, TCHHL1, TCHH, RORC, LOC728989, H2AC21, OTUD7B, H2AC20, LINC00624, MTMR11, SV2A,
PRKAB2, HRNR, NBPF13P, SF3B4, H2BC21, BOLA1, C1orf54, CA14, APH1A, CGN, MIR554, ANP32E, VPS45, PLEKHO1, TUFT1, LYSMD1, MRPS21, TIPE2, SELENBP1, TNFAIP8L2-SCNM1, SCNM1, PRPF3, RFX5, SETDB1, VPS72,
POGZ, GABPB2, CDC42SE1, TMOD4, PIP5K1A, ZNF687, SEMA6C, PSMD4, C1orf56, PSMB4, CERS2, MLLT11, PI4KB, MINDY1, ANXA9, BNIPL, PRUNE1, RPRD2, ARNT, ENSA, TARS2, ECM1, GOLPH3L, FALEC, CTSS,
HORMAD1, CTSK, MIR4257, ADAMTSL4, MCL1, SNORA31, ANKRD20A12P, ASB13, PRNP, PRNT, CELF2, PRND, USP6NL, PIEZO2, DNAJC1, NRG3, MLLT10, EMBP1, HYDIN, TENT5C, SFTPA1, TSPAN14, SH2D4B, SFTPA2, BEND3P3,
PRXL2A, DYDC1, ZCCHC24, MAT1A, FCGR1CP, DYDC2, NBPF15, PPIAL4E, ARL17A, PPIAL4F, CYP11B2, C8orf33, LOC388692, LOC645166, BOP1, SHARPIN, MROH1, OPLAH, WDR97, GRINA, GPAA1, MAF1, DGAT1, CYC1, EXOSC4,
ALG10, HSF1, SPATC1, H3C14, H2BC20P, H2AC19, H4C14, IGHG1, IGHE, IGHD, ADAM6, FAM30A, LINC00226

Low copy number (14):
SCARNA20 PPP2R5E WDR89 RHOJ GPHB5 SGPP1 SENP8 MYO9A HMGA1P7 SLC2A12 SGK1 SYNE2 SCN1A BTNL3
